Organism: Homo sapiens
Source: DGIdb

Targets (5):
- CSF1R (colony stimulating factor 1 receptor): inhibitor; GuideToPharmacology
- FLT3 (fms related receptor tyrosine kinase 3): inhibitor; GuideToPharmacology
- KIT (KIT proto-oncogene, receptor tyrosine kinase): inhibitor; GuideToPharmacology
- LCK (LCK proto-oncogene, Src family tyrosine kinase): inhibitor; GuideToPharmacology
- NTRK1 (neurotrophic receptor tyrosine kinase 1): inhibitor; GuideToPharmacology

Compound: JNJ-28312141
